Organism: Homo sapiens
Source: Enrichr library GWAS Catalog 2025
Set type: genes mapped to variants associated with a trait
Resource: https://www.ebi.ac.uk/gwas

Genes (14):
- LCORL (ligand dependent nuclear receptor corepressor like)
- ZNFX1 (zinc finger NFX1-type containing 1)
- ZBTB38 (zinc finger and BTB domain containing 38)
- SF3B4 (splicing factor 3b subunit 4)
- ACAN (aggrecan)
- HHIP (hedgehog interacting protein)
- GSDMC (gasdermin C)
- IGF2BP3 (insulin like growth factor 2 mRNA binding protein 3)
- HMGA2 (high mobility group AT-hook 2)
- GDF5 (growth differentiation factor 5)
- CENPW (centromere protein W)
- PEX2 (peroxisomal biogenesis factor 2)
- SPAG17 (sperm associated antigen 17)
- PTCH1 (patched 1)

Gene list: INFANT LENGTH
